# cardiac muscle hypertrophy in response to stress

Organism: Homo sapiens
Source: Harmonizome dataset GO Biological Process Annotations
Set type: biological process
Association: gene-biological process associations from curated gene annotations
Measurement: association by literature curation

The physiological enlargement or overgrowth of all or part of the heart muscle due to an increase in size (not length) of individual cardiac muscle fibers, without cell division, as a result of a disturbance in organismal or cellular homeostasis. (Gene Ontology, GO_0014898)

Genes (11):
TCAP, HDAC4, NPPA, GATA6, CAMTA2, GATA4, KLF15, INPP5F, MEF2C, HEY2, KDM4A

Link: http://amigo.geneontology.org/amigo/term/GO:0014898
